# Lip pit

Organism: Homo sapiens
Source: DisGeNET, all sources
Class: Anatomical Abnormality

Score 0.3 or more (1):
IRF6

Score 0.1 to 0.3 (10):
EYA1, MSX1, NECTIN1, RAP1A, RAP1B, SIX1, KDM6A, KMT2D, OFD1, TP63

Score below 0.1, mostly text-mined (3):
- GRHL3 (grainyhead like transcription factor 3)
- TFAP2A (transcription factor AP-2 alpha)
- CPO (carboxypeptidase O)

UMLS: C0341059
